Organism: Homo sapiens
Source: Gene Ontology annotations
Aspect: cellular component
Evidence codes: IBA biological aspect of ancestor; IDA direct assay; IEA electronic annotation; IPI physical interaction; NAS non-traceable author statement; TAS traceable author statement

Genes annotated directly (21):
- ACD: part of, IEA
- DKC1 (dyskerin pseudouridine synthase 1): part of, IDA PMID:12135483; IDA PMID:18082603; NAS PMID:20351177; TAS PMID:20351177; 1 more
- GAR1 (GAR1 ribonucleoprotein): part of, NAS PMID:20351177; TAS PMID:22527283; IDA PMID:29695869
- GNL3L (G protein nucleolar 3 like): part of, IDA PMID:18082603
- HNRNPC (heterogeneous nuclear ribonucleoprotein C): part of, IDA PMID:18082603
- HNRNPU (heterogeneous nuclear ribonucleoprotein U): part of, IDA PMID:18082603
- LSM11 (LSM11, U7 small nuclear RNA associated): part of, IDA PMID:18082603
- NAT10 (N-acetyltransferase 10): part of, IDA PMID:18082603
- NHP2 (NHP2 ribonucleoprotein): part of, IDA PMID:18082603; NAS PMID:20351177; TAS PMID:20351177; TAS PMID:22527283; 1 more
- NOP10 (NOP10 ribonucleoprotein): part of, IDA PMID:18082603; NAS PMID:20351177; TAS PMID:20351177; TAS PMID:22527283; 1 more
- NVL (nuclear VCP like): part of, IDA PMID:22226966
- PTGES3 (prostaglandin E synthase 3): part of, IDA PMID:12135483
- SMG5 (SMG5 nonsense mediated mRNA decay factor): part of, IBA
- SMG6 (SMG6 nonsense mediated mRNA decay factor): part of, TAS PMID:12699629; IBA
- SMG7 (SMG7 nonsense mediated mRNA decay factor): part of, IBA
- SNRPB (small nuclear ribonucleoprotein polypeptides B and B1): part of, IDA PMID:18082603
- SNRPD3 (small nuclear ribonucleoprotein D3 polypeptide): part of, IDA PMID:18082603
- SNRPE (small nuclear ribonucleoprotein polypeptide E): part of, IDA PMID:18082603
- TEP1: part of, IDA PMID:12135483; IBA; IEA
- TERT: part of, TAS PMID:10757788; IDA PMID:12135483; IDA PMID:18082603; IPI with RNAcentral:URS00004A7003_9606 PMID:19701182; 3 more
- WRAP53 (WD repeat containing antisense to TP53): part of, IDA PMID:19179534; NAS PMID:20351177; IDA PMID:26170453; IDA PMID:29695869; 1 more

Further genes annotated to more specific terms (1):
- Homo sapiens (human) Vertebrate telomerase RNA (ENSG00000277925.1)

GO term: telomerase holoenzyme complex
Telomerase is a ribonucleoprotein enzyme complex, with a minimal catalytic core composed of a catalytic reverse transcriptase subunit and an RNA subunit that provides the template for telomeric DNA addition. In vivo, the holoenzyme complex often contains additional subunits.
Identifier: GO:0005697
Parent terms: is a nuclear protein-containing complex; is a catalytic complex; is a ribonucleoprotein complex
Child terms with annotated genes: telomerase catalytic core complex (2); box H/ACA telomerase RNP complex (4)
